Organism: Homo sapiens
Source: DisGeNET, all sources
Class: Disease or Syndrome

Score 0.1 to 0.3 (3):
- FGL1 (fibrinogen like 1)
- HPS1 (HPS1 biogenesis of lysosomal organelles complex 3 subunit 1)
- AP3B1 (adaptor related protein complex 3 subunit beta 1)

Score below 0.1, mostly text-mined (105):
TFF1, HPS4, HPS5, HPS3, HPS6, CD63, CHI3L1, IL10, TNF, DTNBP1, ALB, EDN1, IFNG, IL6, CXCL10, LGALS3, SH2D1A, NAA10, MMP2, MUTYH, SERPINE1, PCDH1, PTGS2, VEGFA, PDLIM7,
PRDX5, CD274, BLOC1S3, ANGPT1, ANGPT2, ANXA1, ANXA2, APCS, BAAT, BMP2, BRAF, CAT, CAV3, RUNX1, CCR5, KLF6, CX3CR1, DAXX, DMP1, DNMT1, ETV1, GDF2, GSR, HLA-DRB1, IL2,
IL4, IL11, ITGA2B, KDR, KNG1, LAMP1, LBP, SMAD1, MICE, MIP, MLH1, MMP9, MT-CO1, MT-CO2, NOS3, PAWR, PF4, PRKCA, PRKCB, EIF2AK2, PTGS1, RELA, CCL2, SFTPB, SOD3,
SYT1, TEK, TGFB1, TYR, CXCR4, MBD4, AP3D1, HSPB3, F2RL3, RIMS2, PTGDR2, ATF5, BLOC1S6, RNPC3, MREG, RETN, GORASP1, P2RY12, VPS33A, WNK1, PDCD1LG2, PRRT2, BMPER, SLC24A5, SLC35D3,
PWAR4, MIR144, MIR145, MIR196A2, MTCO2P12

Disease: Hantavirus Infections
UMLS: C0242994
